Transcription factor: CSNK2A1 (casein kinase 2 alpha 1) (part 2 of 2)
Species: Homo sapiens
Database: TFLink, small- and large-scale evidence

Targets, continued:
NAA25, NAA30, NAA35, NAA38, NAA50, NAAA, NAB1, NAB2, NABP2, NADK, NADK2, NADSYN1, NAF1, NAGA, NAGLU, NAIF1, NAMPT, NANOS1, NANP, NANS, NAPEPLD, NAPRT, NARF, NARS1, NARS2,
NAT10, NAT14, NAV2, NAXD, NAXE, NBEAL1, NBPF1, NBPF11, NBPF12, NCAPG, NCAPH, NCBP1, NCBP2, NCBP2AS2, NCK1, NCKIPSD, NCOA1, NCOA3, NCOA5, NCOA6, NCOA7, NCOR2, NCSTN, NDC80, NDEL1,
NDOR1, NDRG1, NDST2, NDUFA10, NDUFA12, NDUFA13, NDUFA3, NDUFA9, NDUFAF3, NDUFAF6, NDUFB1, NDUFB6, NDUFB9, NDUFC1, NDUFC2-KCTD14, NDUFS3, NDUFS5, NDUFS6, NDUFS7, NDUFV1, NDUFV3, NEBL, NECAB3, NECTIN2, NEDD4L,
NEK10, NEK4, NEK7, NEK8, NEK9, NELFA, NELFCD, NEMP1, NEO1, NES, NET1, NEU1, NEU3, NEUROD4, NF1, NFAT5, NFATC1, NFE2L1, NFE2L2, NFE2L3, NFIA, NFKB1, NFKB2, NFKBIA, NFKBIL1,
NFKBIZ, NFRKB, NFS1, NFX1, NFXL1, NFYA, NFYC, NGEF, NGLY1, NGRN, NHSL1, NHSL3, NIBAN2, NIBAN3, NICN1, NIF3L1, NIP7, NIPAL1, NIPAL2, NIPBL, NIPSNAP2, NISCH, NIT2, NKAIN2, NKAIN3,
NKIRAS1, NKIRAS2, NKRF, NKTR, NKX2-1, NKX3-1, NLGN1, NLGN2, NLGN3, NLRP14, NLRX1, NMBR, NME6, NME7, NMNAT1, NMRAL1, NMRK1, NMT1, NOA1, NOB1, NOD1, NOL11, NOL7, NOLC1, NOP14,
NOP16, NOP2, NOP53, NOP56, NOP9, NOSIP, NOTCH1, NOVA1, NOXA1, NPC1, NPC2, NPEPL1, NPM1, NPM3, NPRL3, NR1H2, NR2C2, NR2C2AP, NR2F6, NRARP, NRAS, NRBF2, NRBP2, NRDC, NRGN,
NRIP2, NRN1L, NRP1, NRSN2, NRTN, NSD2, NSD3, NSDHL, NSFL1C, NSG2, NSL1, NSMAF, NSMCE4A, NSMF, NSRP1, NSUN3, NSUN6, NT5C, NT5C2, NT5DC1, NT5DC2, NTHL1, NTPCR, NUBP1, NUBP2,
NUBPL, NUCB2, NUDCD1, NUDT1, NUDT13, NUDT16L1, NUDT17, NUDT19, NUDT3, NUDT8, NUDT9, NUF2, NUMA1, NUMBL, NUP107, NUP133, NUP155, NUP160, NUP188, NUP205, NUP210L, NUP214, NUP43, NUP62, NUP85,
NUP93, NUTF2, NVL, NWD1, NXF1, NXPE3, NXT1, NXT2, OARD1, OAS3, OAZ1, OAZ2, OBSCN, OCC1, OCIAD1, ODAD1, ODAD4, ODR4, OFD1, OGA, OGDH, OGG1, OLA1, OLFML3, OPA3,
OPHN1, OR51D1, OR56A3, ORAI1, ORAI3, ORC1, ORC5, ORC6, ORMDL1, OSBP, OSBP2, OSBPL6, OSBPL8, OSGEP, OSGEPL1, OSGIN2, OTOP2, OTUD1, OTUD4, OTUD7B, OTULIN, OVCA2, OXSM, OXSR1, P2RX4,
P3H1, P4HA1, P4HB, P4HTM, PA2G4, PAAF1, PABIR1, PABPC1L, PABPC4, PABPN1, PACRG, PACS1, PACS2, PACSIN2, PACSIN3, PAF1, PAFAH1B1, PAFAH1B2, PAFAH2, PAIP2, PAK2, PAK4, PALB2, PALS1, PAN2,
PAN3, PANK2, PANK3, PANK4, PANX1, PAPSS1, PARD6B, PARK7, PARP1, PARP16, PARP2, PARP3, PARPBP, PATL1, PATZ1, PAWR, PAXIP1, PBLD, PBRM1, PBX3, PBXIP1, PCBD2, PCBP1, PCBP2, PCBP4,
PCDH12, PCED1B, PCF11, PCGF3, PCGF6, PCID2, PCIF1, PCMTD1, PCNP, PCNX2, PCNX3, PCNX4, PCYOX1, PCYT1A, PCYT2, PDCD11, PDCD2, PDCD2L, PDCD4, PDCD6, PDCL3, PDE12, PDE7A, PDF, PDHA1,
PDHB, PDIK1L, PDK3, PDSS1, PDSS2, PDXDC1, PDXK, PDZD7, PDZD8, PEBP4, PEDS1, PEDS1-UBE2V1, PEMT, PER1, PET117, PEX12, PEX13, PEX39, PEX6, PEX7, PFDN1, PFDN2, PFKFB1, PFKFB2, PFKL,
PFN1, PFN4, PGAM5, PGAP2, PGAP3, PGBD2, PGBD3, PGBD4, PGBD5, PGD, PGGT1B, PGLS, PGM1, PGM2L1, PGM3, PGRMC2, PHACTR2, PHAF1, PHB1, PHC2, PHF12, PHF13, PHF21A, PHF23, PHF3,
PHF6, PHF7, PHGDH, PHIP, PHKB, PHKG1, PHKG2, PHLDA1, PHLDB1, PHOSPHO2, PHPT1, PHRF1, PHTF1, PHTF2, PHYKPL, PI4KB, PIAS3, PIAS4, PIDD1, PIERCE2, PIGB, PIGH, PIGL, PIGN, PIGQ,
PIGV, PIGW, PIH1D1, PIH1D2, PIK3C2A, PIK3CA, PIK3CB, PIK3IP1, PIK3R1, PIK3R2, PIK3R3, PIM2, PIN1, PIN4, PIP4K2A, PIP4K2B, PIP4K2C, PIP5K1A, PIP5KL1, PIPOX, PISD, PITPNM1, PITPNM2, PJA2, PJVK,
PKD2, PKIB, PKMYT1, PKP1, PKP2, PKP4, PLA2G12A, PLA2G4B, PLAA, PLCB4, PLD3, PLEC, PLEKHA7, PLEKHB2, PLEKHD1, PLEKHG2, PLEKHG5, PLEKHH3, PLEKHM1, PLEKHM2, PLEKHN1, PLIN1, PLK2, PLK3, PLOD3,
PLPP3, PLPP5, PLPPR2, PLS1, PLSCR3, PLXDC1, PMAIP1, PMEL, PMF1, PMM1, PMPCA, PMS1, PMS2, PMVK, PNISR, PNLDC1, PNMA1, PNP, PNPLA6, PNPLA7, PNRC1, POC1A, POC1B, POC1B-GALNT4, PODXL2,
POFUT4, POGLUT2, POGZ, POLA2, POLB, POLD1, POLD2, POLD3, POLDIP3, POLE, POLE2, POLE3, POLE4, POLG, POLG2, POLH, POLN, POLR1B, POLR1D, POLR1E, POLR2A, POLR2B, POLR2C, POLR2H, POLR2L,
POLR2M, POLR3B, POLR3C, POLR3D, POLR3G, POLR3GL, POLR3K, POM121C, POMK, POMT1, POMT2, POMZP3, POP5, POP7, POR, POU2F1, PPA2, PPAN, PPCS, PPEF1, PPFIA1, PPFIA3, PPFIA4, PPFIBP2, PPHLN1,
PPIA, PPIB, PPIF, PPIG, PPIH, PPIL2, PPIL3, PPIP5K2, PPM1A, PPM1D, PPM1E, PPM1G, PPM1H, PPM1M, PPME1, PPOX, PPP1CA, PPP1CB, PPP1R12A, PPP1R13B, PPP1R15B, PPP1R21, PPP1R37, PPP1R3D, PPP1R7,
PPP1R8, PPP1R9B, PPP2R1B, PPP2R2A, PPP2R3C, PPP2R5A, PPP2R5C, PPP2R5E, PPP3CA, PPP3CB, PPP3CC, PPP4C, PPP4R1, PPP4R3A, PPP5C, PPP6C, PPP6R1, PPRC1, PQBP1, PRAC1, PRADC1, PRAF2, PRDM10, PRDM11, PRDM15,
PRDM2, PRDM4, PRDX5, PRELID1, PRELID3A, PRELID3B, PRICKLE3, PRIMPOL, PRKAA1, PRKAA2, PRKAB1, PRKACA, PRKACB, PRKAG1, PRKAG2, PRKAR1A, PRKCD, PRKCE, PRKCZ, PRKD2, PRKDC, PRKN, PRKRA, PRMT2, PRMT3,
PRMT5, PRMT9, PROSER3, PRPF31, PRPF38B, PRPF40A, PRPF40B, PRPF6, PRPSAP2, PRR12, PRR13, PRR3, PRR5-ARHGAP8, PRR7, PRRC1, PRRC2B, PRRT2, PRUNE1, PRXL2C, PSAT1, PSCA, PSD, PSD4, PSEN1, PSEN2,
PSMA3, PSMA4, PSMA6, PSMA7, PSMB10, PSMB3, PSMB5, PSMB8, PSMB9, PSMC3, PSMC3IP, PSMC4, PSMC6, PSMD11, PSMD12, PSMD2, PSMD9, PSME3, PSMG1, PSMG2, PSPH, PSRC1, PSTK, PTAR1, PTBP1,
PTBP3, PTCD1, PTCD2, PTCH2, PTDSS1, PTDSS2, PTEN, PTGES3, PTGES3L, PTGR2, PTGR3, PTK2, PTK7, PTMA, PTOV1, PTP4A1, PTPA, PTPMT1, PTPN12, PTPN18, PTPN2, PTPN23, PTPN6, PTPN9, PTPRA,
PTPRD, PTPRE, PTPRG, PTRH2, PTS, PUF60, PUM2, PURA, PURB, PUS7, PUS7L, PUSL1, PWWP2B, PWWP3A, PXMP2, PXT1, PYCR2, PYGB, PYGM, PYGO2, PYM1, PYROXD2, QKI, QRICH1, QSER1,
QSOX1, R3HDM2, R3HDM4, RAB10, RAB11A, RAB11FIP3, RAB14, RAB18, RAB19, RAB1B, RAB20, RAB23, RAB2A, RAB2B, RAB30, RAB32, RAB33B, RAB34, RAB35, RAB3C, RAB3D, RAB3GAP2, RAB3IP, RAB40C, RAB4A,
RAB4B, RAB5A, RAB5IF, RAB6C, RAB6D, RAB7A, RABEP2, RABEPK, RABGAP1, RABGEF1, RABGGTA, RABIF, RABL3, RABL6, RAD1, RAD18, RAD23A, RAD23B, RAD51, RAD51C, RAD52, RAD54B, RAD54L, RAD9A, RAD9B,
RAE1, RAF1, RAG1, RAI1, RALBP1, RALGAPA2, RALGAPB, RALGDS, RALGPS2, RAMAC, RAN, RANBP2, RANBP9, RANGAP1, RANGRF, RAP1GDS1, RAP2A, RAP2B, RAPGEF1, RAPGEF2, RAPGEF6, RAPGEFL1, RAPH1, RARA, RASA1,
RASAL2, RASSF1, RASSF4, RASSF5, RAVER1, RB1, RB1CC1, RBBP4, RBBP5, RBBP6, RBCK1, RBFA, RBFOX2, RBIS, RBKS, RBM10, RBM12, RBM12B, RBM14, RBM15, RBM17, RBM18, RBM22, RBM23, RBM25,
RBM28, RBM3, RBM34, RBM39, RBM4, RBM42, RBM47, RBM48, RBM4B, RBM5, RBM6, RBM7, RBM8A, RBMX, RBP5, RBX1, RC3H1, RC3H2, RCBTB1, RCBTB2, RCCD1, RCHY1, RCN1, RCN2, RCOR1,
RCOR3, RDH10, RDH13, REEP2, REEP3, REEP5, REL, RELA, RELB, REPIN1, RERE, REST, RETREG2, REV3L, REXO5, RFC2, RFC3, RFC4, RFESD, RFFL, RFK, RFLNA, RFX1, RFX2, RFX3,
RFX5, RFX7, RFXANK, RGL1, RGS10, RGS12, RGS3, RHBDD3, RHEB, RHNO1, RHOF, RHOG, RHOH, RHOQ, RHOT1, RHOT2, RHPN1, RIC1, RIC8A, RIDA, RIGI, RILP, RILPL1, RIMS1, RIN1,
RIOK1, RIPK2, RIPOR1, RIT1, RITA1, RLF, RLIG1, RMC1, RMDN1, RMI1, RMND5B, RNASE4, RNASET2, RNF10, RNF103, RNF115, RNF123, RNF126, RNF13, RNF130, RNF138, RNF139, RNF14, RNF166, RNF170,
RNF187, RNF19A, RNF19B, RNF208, RNF214, RNF215, RNF217, RNF225, RNF227, RNF24, RNF32, RNF34, RNF38, RNF40, RNF41, RNF43, RNF44, RNF6, RNF8, RNPC3, RNPEP, RNPS1, RO60, ROBO1, ROCK2,
ROGDI, ROM1, ROPN1L, ROR1, RPA1, RPAP1, RPAP2, RPF1, RPH3AL, RPIA, RPL10, RPL10A, RPL12, RPL13A, RPL17, RPL17-C18orf32, RPL18, RPL19, RPL23, RPL24, RPL26, RPL27, RPL3, RPL30, RPL31,
RPL35A, RPL36A, RPL37, RPL41, RPL5, RPL6, RPL7A, RPL7L1, RPL9, RPLP0, RPN1, RPP25L, RPP38, RPP40, RPS10, RPS15, RPS15A, RPS17, RPS19, RPS20, RPS24, RPS27, RPS29, RPS3, RPS4X,
RPS4Y1, RPS5, RPS6, RPS6KB2, RPS6KC1, RPS7, RPS8, RPS9, RPTOR, RRAGA, RRAGC, RRAS, RRAS2, RRM1, RRP15, RRP36, RRP9, RSAD1, RSBN1L, RSL1D1, RSPH1, RSPH3, RSPRY1, RSRC2, RSRP1,
RTEL1-TNFRSF6B, RTKN2, RTL10, RTN3, RTN4, RTN4IP1, RUBCN, RUFY1, RUFY2, RUNX1, RUSC2, RUVBL1, RUVBL2, RWDD2A, RWDD2B, RYBP, RYK, S100A11, S100A14, S100A9, SAC3D1, SACK1E, SACK1G, SACM1L, SAE1,
SAMD10, SAMD4B, SAMHD1, SAMM50, SAMTOR, SANBR, SAP18, SAR1A, SAR1B, SARAF, SARM1, SARNP, SARS1, SARS2, SART1, SAT2, SATB2, SAV1, SAXO1, SAYSD1, SBF1, SBNO1, SBNO2, SC5D, SCAF1,
SCAF11, SCAF4, SCAF8, SCAI, SCAMP1, SCAMP2, SCAMP3, SCAP, SCFD1, SCFD2, SCG3, SCGB2B2, SCLY, SCML1, SCN1B, SCN2B, SCNN1A, SCNN1G, SCO2, SCOC, SCRIB, SCRT1, SCYL1, SDCBP, SDE2,
SDF2, SDF4, SDHAF2, SDHC, SDHD, SEC11A, SEC13, SEC14L1, SEC22A, SEC22B, SEC22C, SEC23B, SEC24A, SEC24C, SEC61A2, SEC61G, SEC62, SEC63, SECISBP2, SECTM1, SEH1L, SELENOH, SELENOK, SELENOW, SELL,
SEM1, SEMA3B, SEMA4C, SEMA6C, SENP1, SENP3, SENP3-EIF4A1, SENP5, SENP7, SEPHS1, SEPTIN10, SEPTIN2, SEPTIN7, SEPTIN9, SERAC1, SERBP1, SERF2, SERGEF, SERHL2, SERINC4, SERINC5, SERP1, SERPINB8, SERPINI1, SERTAD1,
SERTAD2, SERTAD3, SESN1, SESN2, SETBP1, SETD1A, SETD1B, SETD2, SETD4, SETD5, SETD6, SETDB1, SF1, SF3B1, SF3B2, SF3B3, SF3B4, SF3B6, SFI1, SFR1, SFT2D1, SFT2D2, SFT2D3, SFXN1, SFXN2,
SFXN4, SGF29, SGK1, SGMS1, SGO1, SGO2, SGPL1, SGSM2, SGSM3, SH2B1, SH2B2, SH2D4A, SH2D6, SH2D7, SH3BP2, SH3BP5L, SH3KBP1, SH3YL1, SHANK2, SHB, SHBG, SHC1, SHC2, SHISA4, SHISA5,
SHLD2, SHOC2, SHPK, SHROOM1, SHROOM3, SIAH2, SIGMAR1, SIL1, SIPA1, SIPA1L1, SIRT1, SIRT3, SIRT5, SIRT6, SIRT7, SIVA1, SIX4, SIX5, SKA1, SKA3, SKAP2, SKI, SKIL, SKP1, SKP2,
SLAIN2, SLBP, SLC10A5, SLC12A2, SLC12A6, SLC15A4, SLC16A13, SLC16A6, SLC17A6, SLC18B1, SLC19A1, SLC1A1, SLC20A2, SLC22A15, SLC23A3, SLC25A10, SLC25A16, SLC25A17, SLC25A21, SLC25A22, SLC25A24, SLC25A25, SLC25A27, SLC25A28, SLC25A3,
SLC25A32, SLC25A34, SLC25A38, SLC25A4, SLC25A42, SLC25A51, SLC25A6, SLC26A1, SLC26A2, SLC26A5, SLC27A4, SLC27A5, SLC29A3, SLC2A11, SLC2A4RG, SLC30A4, SLC30A5, SLC30A7, SLC30A9, SLC33A1, SLC33A2, SLC35A2, SLC35A4, SLC35A5, SLC35B2,
SLC35E1, SLC35E2B, SLC35E3, SLC35F1, SLC35G5, SLC35G6, SLC35H1, SLC36A4, SLC37A1, SLC38A10, SLC38A2, SLC38A6, SLC39A1, SLC39A13, SLC39A14, SLC39A6, SLC39A9, SLC3A2, SLC44A1, SLC44A4, SLC45A3, SLC45A4, SLC48A1, SLC4A4, SLC50A1,
SLC52A2, SLC5A2, SLC5A3, SLC5A6, SLC71A1, SLC7A11, SLC7A5, SLC7A6, SLC7A7, SLC9A1, SLC9A2, SLC9A8, SLC9B1, SLC9D1, SLF1, SLFN5, SLIRP-OT1, SLK, SLMAP, SLX4IP, SMAD1, SMAD2, SMAD7, SMAP1, SMARCA4,
SMARCAD1, SMARCC1, SMC2, SMC5, SMCHD1, SMG6, SMG7, SMIM13, SMIM14, SMIM15, SMIM23, SMIM26, SMIM30, SMIM7, SMN1, SMNDC1, SMPD4, SMPDL3B, SMU1, SMUG1, SMURF1, SMURF2, SNAP29, SNAP47, SNAPC1,
SNAPC2, SNAPC3, SNAPC5, SND1, SNF8, SNRNP200, SNRNP25, SNRNP40, SNRNP48, SNRNP70, SNRPA, SNRPA1, SNRPB, SNRPB2, SNRPE, SNTB2, SNU13, SNUPN, SNX11, SNX14, SNX15, SNX16, SNX18, SNX19, SNX21,
SNX22, SNX25, SNX29, SNX3, SNX30, SNX5, SOAT1, SOCS1, SOCS2, SON, SORL1, SORT1, SOS2, SOX11, SOX13, SP1, SP2, SP3, SPAG1, SPAG4, SPAG5, SPAG7, SPAG8, SPAG9, SPATA1,
SPATA13, SPATA17, SPATA20, SPATA4, SPATS2, SPC24, SPECC1L, SPEF1, SPEF2, SPEM1, SPEN, SPESP1, SPG11, SPG7, SPICE1, SPIDR, SPIN1, SPIN2B, SPIN3, SPINT1, SPIRE2, SPNS1, SPOUT1, SPPL2A, SPPL3,
SPRED1, SPRED3, SPRING, SPRY1, SPRYD7, SPSB2, SPSB3, SPTAN1, SPTBN4, SPTLC1, SPTY2D1, SQLE, SQSTM1, SRA1, SRCAP, SRCIN1, SREBF1, SREBF2, SRGAP3, SRM, SRP72, SRR, SRRD, SRRM1, SRRM2,
SRRM5, SRRT, SRSF10, SRSF2, SRSF3, SRSF4, SRSF5, SRSF7, SRSF9, SS18L1, SS18L2, SSBP2, SSBP3, SSBP4, SSC4D, SSH3, SSR1, SSU72, SSX2IP, ST3GAL1, ST3GAL3, ST6GALNAC4, ST6GALNAC6, ST7, ST7L,
STAG1, STAG2, STAM, STARD10, STARD3NL, STARD7, STAT1, STAT2, STAT5B, STC2, STEAP1, STEAP2, STIM1, STIM2, STIP1, STK10, STK11IP, STK3, STK4, STK40, STKLD1, STMN3, STMP1, STN1, STOML2,
STPG2, STRADA, STRAP, STT3A, STT3B, STUM, STX10, STX16, STX16-NPEPL1, STX5, STXBP5, STYX, STYXL1, SUB1, SUCLA2, SUCO, SUDS3, SUFU, SUGCT, SUGT1, SULT6B1, SUMF2, SUMO2, SUOX, SUPT16H,
SUPT3H, SUPT4H1, SUPT6H, SUPV3L1, SURF6, SUV39H2, SUZ12, SVBP, SWAP70, SWSAP1, SWT1, SYAP1, SYCE2, SYCE3, SYDE2, SYF2, SYNCRIP, SYNE4, SYNGAP1, SYNGR4, SYNRG, SYP, SYS1-DBNDD2, SYT13, SYT7,
SYTL1, SYVN1, SZRD1, SZT2, TAB2, TACC2, TADA1, TADA3, TAF1, TAF10, TAF11, TAF12, TAF13, TAF1A, TAF1B, TAF1D, TAF4, TAF5L, TAF6, TAF6L, TAFA2, TAFAZZIN, TALDO1, TANC1, TAOK2,
TAP2, TAPBPL, TAPT1, TARBP1, TARBP2, TARS1, TARS2, TAS1R3, TASOR, TASOR2, TATDN3, TAX1BP1, TBC1D10B, TBC1D13, TBC1D14, TBC1D16, TBC1D17, TBC1D2, TBC1D22A, TBC1D24, TBC1D25, TBC1D30, TBC1D31, TBC1D32, TBC1D5,
TBC1D7, TBC1D9, TBCC, TBCD, TBCE, TBK1, TBL1XR1, TBL1Y, TBL3, TBP, TBX1, TBX3, TBX6, TC2N, TCAF1, TCAIM, TCEAL4, TCEANC2, TCF12, TCF25, TCF7L2, TCIRG1, TCP1, TCP11L1, TCTA,
TCTN3, TDG, TDP2, TDRD3, TDRP, TEAD1, TECPR1, TEDC2, TEF, TEFM, TENT4A, TENT4B, TERF2, TES, TESK1, TET3, TEX14, TEX22, TEX30, TEX38, TEX9, TFAM, TFAP4, TFB1M, TFB2M,
TFDP2, TFG, TFPI, TGFB1, TGFBR1, TGFBR3L, TGFBRAP1, TGOLN2, TGS1, THADA, THAP1, THAP2, THAP3, THBS1, THBS3, THBS4, THEM4, THEM6, THNSL1, THOC1, THOC7, THRAP3, THRB, THSD8, THUMPD3,
TIAL1, TICRR, TIGD1, TIGD3, TIGD4, TIGD7, TIMELESS, TIMM13, TIMM17A, TIMM17B, TIMM21, TIMM29, TIMM50, TIMP2, TINCR, TINF2, TIPARP, TIPIN, TIPRL, TJP1, TJP2, TK1, TK2, TLCD1, TLCD2,
TLCD3A, TLCD3B, TLCD4-RWDD3, TLE3, TLK2, TLL2, TLNRD1, TLR5, TM2D1, TM2D2, TM2D3, TM7SF2, TM9SF1, TMA16, TMC4, TMC6, TMCO1, TMCO6, TMED10, TMED4, TMED8, TMEFF2, TMEM106B, TMEM116, TMEM117,
TMEM120A, TMEM120B, TMEM126A, TMEM126B, TMEM128, TMEM131, TMEM134, TMEM135, TMEM138, TMEM14B, TMEM161B, TMEM167A, TMEM168, TMEM169, TMEM170B, TMEM179B, TMEM18, TMEM181, TMEM183A, TMEM187, TMEM190, TMEM201, TMEM205, TMEM223, TMEM230,
TMEM232, TMEM237, TMEM238, TMEM25, TMEM253, TMEM254, TMEM259, TMEM260, TMEM267, TMEM268, TMEM33, TMEM35B, TMEM38A, TMEM39A, TMEM41B, TMEM43, TMEM54, TMEM62, TMEM63A, TMEM63B, TMEM68, TMEM69, TMEM70, TMEM80, TMEM87A,
TMEM87B, TMEM8B, TMEM9, TMEM9B, TMF1, TMPPE, TMTC2, TMTC3, TMUB2, TMX2, TNFAIP1, TNFAIP3, TNFAIP8, TNFRSF10A, TNFSF13, TNIP2, TNKS2, TNNC1, TNNC2, TNNI3K, TNPO1, TNPO3, TNRC18, TNRC6B, TNRC6C,
TNS2, TOB1, TOB2, TOGARAM1, TOLLIP, TOM1, TOMM20, TOMM34, TOMM40, TOMM6, TOMM70, TONSL, TOP6BL, TOPORS, TOR1AIP1, TOR2A, TP53, TP53BP1, TP53BP2, TP53I11, TP53INP1, TPD52, TPMT, TPP2, TPPP,
TPR, TPRKB, TPRN, TPT1, TPX2, TRABD2A, TRAF2, TRAF4, TRAF7, TRAIP, TRAK2, TRAM2, TRAP1, TRAPPC10, TRAPPC12, TRAPPC14, TRAPPC2, TRAPPC2B, TRAPPC3, TRAPPC4, TRAPPC6A, TRERF1, TRIM11, TRIM14, TRIM16,
TRIM21, TRIM24, TRIM25, TRIM28, TRIM3, TRIM33, TRIM37, TRIM39, TRIM41, TRIM46, TRIM52, TRIM56, TRIM59, TRIM65, TRIM66, TRIM69, TRIM7, TRIM8, TRIM9, TRIO, TRIP11, TRIP13, TRIP6, TRMO, TRMT1,
TRMT10C, TRMT112, TRMT1L, TRMT44, TRMT61A, TRMT61B, TRNP1, TRNT1, TROAP, TRPM7, TRPS1, TRPV6, TSACC, TSC1, TSC22D1, TSC22D2, TSEN15, TSEN34, TSEN54, TSG101, TSGA10, TSHZ1, TSHZ3, TSLIG1, TSLIG3A,
TSNARE1, TSNAXIP1, TSPAN10, TSPAN17, TSPAN31, TSPAN4, TSPAN7, TSPAN9, TSPYL1, TSR1, TSSC4, TSSK3, TSSK6, TSTD1, TSTD2, TTC14, TTC16, TTC21A, TTC27, TTC3, TTC33, TTC39A, TTC6, TTC9C, TTI1,
TTI2, TTK, TTLL12, TTLL13, TTLL3, TTLL6, TTPAL, TTYH2, TUBA1B, TUBA1C, TUBA4A, TUBB, TUBD1, TUBGCP2, TUBGCP3, TUBGCP5, TUBGCP6, TUFT1, TULP3, TUSC1, TUSC2, TUT1, TUT4, TWF1, TWF2,
TWNK, TXLNA, TXN2, TXNDC12, TXNDC15, TXNDC16, TXNIP, TXNL1, TXNRD1, TXNRD2, TYK2, TYMP, TYMS, TYSND1, TYW3, TYW5, TZMP1, U2AF2, U2SURP, UACA, UAP1, UBA2, UBA52, UBAC2, UBALD1,
UBAP2, UBAP2L, UBB, UBC, UBE2C, UBE2D2, UBE2D3, UBE2D4, UBE2E2, UBE2E3, UBE2F, UBE2F-SCLY, UBE2G1, UBE2G2, UBE2K, UBE2L3, UBE2L5, UBE2Q1, UBE2Q2, UBE2R2, UBE2Z, UBE3A, UBE3B, UBE3D, UBE4A,
UBE4B, UBIAD1, UBLCP1, UBP1, UBQLN1, UBQLN4, UBR1, UBR4, UBTD1, UBTD2, UBXN2A, UBXN7, UCK1, UCKL1, UFSP1, UGCG, UGDH, UGGT1, UGGT2, UGP2, UIMC1, ULBP1, ULBP2, ULK2, ULK3,
UMAD1, UMPS, UNC119, UNC13B, UNC13D, UNC45A, UNK, UNKL, UPF2, UPF3A, UPK3B, UPP2, UQCC3, UQCR10, UQCR11, UQCRH, UQCRQ, URB1, URB2, URGCP, URGCP-MRPS24, URM1, USE1, USF1, USF2,
USH1G, USP1, USP13, USP15, USP19, USP21, USP22, USP24, USP25, USP28, USP3, USP31, USP36, USP37, USP39, USP4, USP40, USP42, USP45, USP46, USP48, USP49, USP53, USP54, USP8,
USP9X, USPL1, UTP14A, UTP18, UTP3, UVSSA, VAMP1, VAMP4, VANGL1, VAPA, VARS1, VARS2, VASH1, VAV2, VCF2, VCP, VCPIP1, VCPKMT, VDAC2, VDAC3, VEGFB, VEZF1, VGLL4, VIPAS39, VMA21,
VMA22, VMO1, VNN3P, VOPP1, VPS11, VPS13B, VPS13D, VPS26A, VPS26B, VPS26C, VPS28, VPS29, VPS33A, VPS35L, VPS36, VPS37A, VPS37C, VPS39, VPS45, VPS4A, VPS4B, VPS51, VPS54, VPS72, VPS9D1,
VSIG10, VSTM2L, VTI1A, VTI1B, VWA1, VWA3A, VWA7, VWCE, WAC, WARS2, WASF2, WASHC2A, WBP1, WBP1L, WBP2, WBP4, WDFY3, WDR18, WDR24, WDR27, WDR3, WDR31, WDR33, WDR35, WDR37,
WDR4, WDR41, WDR43, WDR44, WDR45, WDR46, WDR48, WDR5, WDR55, WDR59, WDR5B, WDR6, WDR62, WDR7, WDR75, WDR81, WDR82, WDR83, WDR83OS, WDR87, WDR90, WDSUB1, WFDC3, WFS1, WIPF2,
WIPI2, WIZ, WNK4, WNT2B, WRAP53, WSB2, WWP1, WWP2, XBP1, XIAP, XKR9, XPNPEP3, XPO4, XPO5, XPO7, XPOT, XRCC2, XRCC4, XRCC5, XRCC6, XRN1, XRN2, XTBD1, XXYLT1, XYLB,
YAF2, YARS1, YARS2, YBEY, YBX1, YIPF4, YIPF7, YJU2, YJU2B, YKT6, YLPM1, YME1L1, YPEL1, YPEL5, YRDC, YTHDF3, YWHAE, YWHAG, YWHAQ, YWHAZ, YY1, YY1AP1, ZAR1L, ZBED3, ZBED4,
ZBED5, ZBED6, ZBTB1, ZBTB10, ZBTB11, ZBTB18, ZBTB2, ZBTB20, ZBTB21, ZBTB26, ZBTB32, ZBTB34, ZBTB35, ZBTB37, ZBTB4, ZBTB41, ZBTB42, ZBTB44, ZBTB5, ZBTB6, ZBTB7B, ZC2HC1A, ZC2HC1C, ZC3H10, ZC3H11A,
ZC3H11D, ZC3H12C, ZC3H15, ZC3H6, ZC3HAV1, ZCCHC14, ZCCHC7, ZCWPW1, ZCWPW2, ZDHHC12, ZDHHC14, ZDHHC16, ZDHHC18, ZDHHC2, ZDHHC21, ZDHHC23, ZDHHC5, ZDHHC7, ZEB1, ZER1, ZFAND1, ZFAND2A, ZFAND3, ZFAND5, ZFAND6,
ZFAT, ZFC3H1, ZFP1, ZFP2, ZFP30, ZFP36, ZFP36L1, ZFP36L2, ZFP62, ZFP69B, ZFP82, ZFP90, ZFP91, ZFP91-CNTF, ZFTRAF1, ZFX, ZFY, ZFYVE16, ZFYVE26, ZGRF1, ZHX2, ZIC2, ZKSCAN1, ZKSCAN2, ZKSCAN4,
ZKSCAN5, ZMAT2, ZMAT3, ZMPSTE24, ZMYM4, ZMYM5, ZMYND10, ZMYND12, ZMYND15, ZMYND8, ZNF100, ZNF106, ZNF12, ZNF132, ZNF133, ZNF141, ZNF143, ZNF146, ZNF148, ZNF160, ZNF17, ZNF177, ZNF18, ZNF181, ZNF2,
ZNF20, ZNF205, ZNF207, ZNF213, ZNF217, ZNF219, ZNF227, ZNF233, ZNF236, ZNF248, ZNF250, ZNF251, ZNF254, ZNF26, ZNF264, ZNF276, ZNF280D, ZNF302, ZNF316, ZNF318, ZNF319, ZNF321P, ZNF322, ZNF324, ZNF324B,
ZNF326, ZNF329, ZNF331, ZNF333, ZNF335, ZNF33A, ZNF33B, ZNF34, ZNF343, ZNF345, ZNF346, ZNF35, ZNF354A, ZNF354B, ZNF358, ZNF362, ZNF367, ZNF384, ZNF391, ZNF396, ZNF397, ZNF398, ZNF407, ZNF408, ZNF41,
ZNF410, ZNF414, ZNF417, ZNF418, ZNF419, ZNF425, ZNF426, ZNF429, ZNF43, ZNF432, ZNF433, ZNF438, ZNF440, ZNF449, ZNF451, ZNF460, ZNF461, ZNF48, ZNF487, ZNF490, ZNF493, ZNF496, ZNF503, ZNF511, ZNF511-PRAP1,
ZNF513, ZNF514, ZNF517, ZNF518A, ZNF524, ZNF527, ZNF528, ZNF529, ZNF543, ZNF544, ZNF547, ZNF548, ZNF552, ZNF554, ZNF555, ZNF558, ZNF561, ZNF562, ZNF566, ZNF567, ZNF568, ZNF570, ZNF580, ZNF581, ZNF584,
ZNF586, ZNF587B, ZNF592, ZNF597, ZNF606, ZNF607, ZNF609, ZNF610, ZNF613, ZNF614, ZNF616, ZNF621, ZNF622, ZNF628, ZNF641, ZNF646, ZNF649, ZNF653, ZNF654, ZNF664, ZNF668, ZNF671, ZNF672, ZNF677, ZNF684,
ZNF689, ZNF692, ZNF696, ZNF697, ZNF699, ZNF7, ZNF70, ZNF700, ZNF701, ZNF706, ZNF709, ZNF713, ZNF714, ZNF717, ZNF736, ZNF74, ZNF740, ZNF747, ZNF75A, ZNF75D, ZNF768, ZNF77, ZNF770, ZNF771, ZNF773,
ZNF775, ZNF778, ZNF780A, ZNF781, ZNF782, ZNF783, ZNF784, ZNF786, ZNF787, ZNF790, ZNF793, ZNF8, ZNF800, ZNF81, ZNF816, ZNF821, ZNF823, ZNF829, ZNF83, ZNF830, ZNF836, ZNF837, ZNF839, ZNF84, ZNF841,
ZNF850, ZNF865, ZNF875, ZNF880, ZNF888, ZNF91, ZNFX1, ZNHIT1, ZNHIT2, ZNHIT6, ZNRF1, ZRANB2, ZRANB3, ZRSR2, ZSCAN16, ZSCAN18, ZSCAN30, ZSWIM7, ZSWIM8, ZWILCH, ZWINT, ZXDB, ZXDC, ZYX, ZZEF1,
ZZZ3
